dephospho-CoA kinase activity
Saccharomyces cerevisiae S288C, Gene Ontology annotations

Catalysis of the reaction: 3'-dephospho-CoA + ATP = ADP + CoA + 2 H+.

Identifier: GO:0004140
Parent terms: is a kinase activity; is a phosphotransferase activity, alcohol group as acceptor
Aspect: molecular function
Evidence codes: IBA biological aspect of ancestor; IEA electronic annotation; ISS sequence or structural similarity; NAS non-traceable author statement; RCA reviewed computational analysis

Genes annotated directly (2):
- CAB5 (putative dephospho-CoA kinase): enables, IEA; IBA; RCA (part of coenzyme A biosynthetic process; occurs in cytosol; has input ATP(4-); has input 3'-dephospho-CoA(2-); has output hydron); ISS PMID:10592175
- CAB4 (putative pantetheine-phosphate adenylyltransferase): enables, IBA

Complexes and other annotated entities (1):
- Coenzyme A-synthesizing protein complex: enables, NAS PMID:19266201
